BATF2 (basic leucine zipper ATF-like transcription factor 2)
Homo sapiens, ChEA3 tissue library, lung

Content: genes co-expressed with the factor in samples of this tissue

Co-expressed genes (300):
GDI2P2 SCT AC006539.6 AC016724.6 SNRPGP10 HMGN2P39 CTC-512J14.1 CTD-2062O1.1 RP11-118D22.3 RP11-144C9.1 RP11-489M13.3 RP11-67P15.1 RP11-305M3.2 RPSAP27 RP11-895M11.2 RPL12P18 RP11-72H11.1 SLX9P1 CYCSP11 RP11-34H11.6 GOT2P3 RP11-1E1.2 RP1-241P17.4 TRBV1 PDE6G
RP11-732A19.1 CCR12P UBE2J2 RBM8B ANXA2R RBM17P4 RP11-501C14.9 ZNF875 KCNQ1 TMEM161A DCAF11 POLDIP3 ABBA01000934.1 ZNF574 RP11-302F12.1 BANP NFKBIL1 STIMATE RPS15AP12 RP11-152F13.10 SUMO2P1 LRRC14 BX255923.2 RP11-15J10.1 RP11-598P20.5
MX2 CLN8 TIMM22 ENOPH1 CLIC3 RP11-240E2.2 UBE2F-SCLY ABHD8 SUMO2P10 MARK2P10 COMTD1 SIGIRR ITPK1 RP11-29O6.2 CRIPTO3 RPL31P33 SRP72 TRAJ22 MRPS18B HAPLN3 SNRPCP9 LHFPL7 RP4-764D2.1 SNRPGP12 RAMACL
CTD-2012J19.2 SYK CASC3 HNRNPA1P19 RPS27P22 HNRNPKP2 HLA-P ECHS1 SLC1A4 ACER1 CTU1 EPCIP TRAJ4 SDHAF1 SLC25A6P2 TRAJ12 TRAJ11 THAP7 ZNF32 RP11-382N13.1 SGSM3 FBXL16 PIP4P1 P2RX5 AC098614.1
FUT7 TRGJP1 HIF1AN ACO2 COX7CP1 SNAP47 RP4-718P11.1 MARK3 CBY1 DEGS1 F8A3 GET3 RP11-49K24.5 THOC1 RP11-475I24.1 TSHZ1 RP4-781L3.1 RPS3AP3 GIMAP3P TRAV8-3 GUK1 RP11-210H10__A.1 LHPP NAPRT RP13-235E23.1
RP11-665C16.9 RP11-1348G14.1 STIMATE-MUSTN1 RP11-297K7.1 DOLPP1 AC105402.3 ALKBH5 RP11-576C2.1 PYGO2 RP11-288E14.2 SLCO4A1 MSX2P1 CEP83 ING2 DHRS13 SIPA1L1 GPR150 CPB1 SSTR5 DIABLO RPS26P55 THEMIS2 INPP5K TRAV8-4 PRR34
RIDA FBXW5 RP11-402J6.3 RP11-251G23.2 RP11-1396O13.2 PDE6D RBBP4P5 TRAV26-2 ZNF689 SLC25A24P2 SMAP1 HNRNPK RP11-537I16.2 SPDYE20P GTF2E2 VPS18 CPNE7 CRYGN RP11-234B24.6 RPL13AP20 HNRNPA1P6 YWHABP2 RPL23AP97 BCKDK RUBCN
MFNG CENPBD2P PGAM1P5 RPS27AP2 ATP8B4 UQCC4 PRPF31 KCNMB3 ATP6V0D1 HUS1B RNPS1P1 TSFM RETREG1 RENBP TRAV1-1 INO80 SNRNP40 TRBV6-4 SLX9 RP11-49K24.6 TRAV23DV6 LGALS12 CDC26 MIF RPS16P9
PIGF FHL3 NBPF13P PITHD1 HTRA2 LRRC24 DHFRP1 RP11-500M8.7 COMMD7 NR1H2 AC005262.4 GGA3 B4GALT6 JAML ARMC5 RP3-522D1.2 TRBV6-9 RPL7P54 TSC22D4 MIS18A TNFAIP8 PPP1R12C HOXB2 AMD1P4 RAB39B
RP11-214O14.1 LSM11 CATSPER3 RP3-469D22.1 ADAR RPL34P1 AC008753.3 AC007881.4 COX17P1 ZNF767P RPL17P43 RP1-127B20.4 RPSAP76 OGFOD3 HNRNPCP3 DHCR7 GIMAP6 TNFSF11 RBM17 RSPH10B2 IDH3A EED CD40 ATP5F1EP2 NME2P1
POLR2J4 MED4 POMT2 SQOR ATP5PFP1 HDGFP1 MAP2K3 PHF1 HERC2 CD83 SCN1B CARD17P RP13-130D24.1 AC013404.1 CA14 OTOG RAC1P2 SLC22A11 RP11-12D5.5 FTH1P20 RP11-799D4.1 RP11-159H22.1 RTRAF TNFRSF10C MBD2
TZMP1 ABCG1 CELA1 ZNF358 RPS27P29 C16orf95 FAM186A DCTN3 HCRT CRAT BUD31P2 KRT19P1 IL10RB RP4-800M22.1 PGP PYCR2 UBL5P2 PELO USP8P1 RP11-79D8.2 TRAV40 TSSC4 FNTAP1 TRAV20 CAMLG
